Organism: Homo sapiens
Source: miEAA, miRPathDB GO Biological process mature

microRNAs (1):
- hsa-miR-146a-5p

microRNA set: negative regulation of macrophage apoptotic process
